Organism: Xenopus tropicalis
Source: Alliance of Genome Resources disease annotations
Evidence codes: IEA electronic annotation

Associated genes (64):
- ddc (dopa decarboxylase): implicated via orthology, IEA based on DDC (Hsa)
- gsk3b (glycogen synthase kinase 3 beta): implicated via orthology, IEA based on GSK3B (Hsa)
- slc18a1.7 (solute carrier family 18 member A1 gene 7): implicated via orthology, IEA based on SLC18A1 (Hsa)
- slc18a1.5 (solute carrier family 18 member A1 gene 5): implicated via orthology, IEA based on SLC18A1 (Hsa)
- ndufs7 (NADH:ubiquinone oxidoreductase core subunit S7): marker via orthology, IEA based on NDUFS7 (Hsa)
- chrnb3 (cholinergic receptor, nicotinic beta 3): implicated via orthology, IEA based on CHRNB3 (Hsa)
- slc18a1.4 (solute carrier family 18 member A1 gene 4): implicated via orthology, IEA based on SLC18A1 (Hsa)
- slc18a1.8 (solute carrier family 18 member A1 gene 8): implicated via orthology, IEA based on SLC18A1 (Hsa)
- etv1 (ETS variant transcription factor 1): implicated via orthology, IEA based on Ets96B (Dme)
- ntrk2 (neurotrophic receptor tyrosine kinase 2): marker via orthology, IEA based on NTRK2 (Hsa)
- xbp1 (X-box binding protein 1): implicated via orthology, IEA based on XBP1 (Hsa)
- LOC100494223 (protein S100-B): marker via orthology, IEA based on S100b (Rno)
- bmal1 (basic helix-loop-helix ARNT like 1): implicated via orthology, IEA based on BMAL1 (Hsa)
- gabra5 (gamma-aminobutyric acid (GABA) A receptor, alpha 5): implicated via orthology, IEA based on GABRA5 (Hsa)
- grin2a (glutamate receptor, ionotropic, N-methyl D-aspartate 2A): implicated via orthology, IEA based on GRIN2A (Hsa)
- ncam1 (neural cell adhesion molecule 1): implicated via orthology, IEA based on NCAM1 (Hsa)
- snca (synuclein alpha): marker via orthology, IEA based on SNCA (Hsa)
- rap1gap (RAP1 GTPase activating protein): marker via orthology, IEA based on RAP1GAP (Hsa)
- clock (clock circadian regulator): implicated via orthology, IEA based on Clock (Mmu)
- avpr1b (arginine vasopressin receptor 1B): implicated via orthology, IEA based on AVPR1B (Hsa)
- camk2a (calcium/calmodulin dependent protein kinase (CaM kinase) II alpha): implicated via orthology, IEA based on Camk2a (Mmu)
- mbl2 (mannose binding lectin 2): implicated via orthology, IEA based on MBL2 (Hsa)
- comt (catechol-O-methyltransferase): implicated via orthology, IEA based on COMT (Hsa)
- cs (citrate synthase): marker via orthology, IEA based on Cs (Rno)
- tph2 (tryptophan hydroxylase 2): marker via orthology, IEA based on TPH2 (Hsa)
- erbb4 (erb-b2 receptor tyrosine kinase 4): marker via orthology, IEA based on Erbb4 (Rno)
- gad1 (glutamate decarboxylase 1): implicated via orthology, IEA based on GAD1 (Hsa)
- nrg1 (neuregulin 1): marker via orthology, IEA based on Nrg1 (Rno) | implicated via orthology, IEA based on NRG1 (Hsa)
- ank3 (ankyrin 3, node of Ranvier (ankyrin G)): implicated via orthology, IEA based on ANK3 (Hsa)
- reln (reelin): marker via orthology, IEA based on RELN (Hsa)
- gabra3 (gamma-aminobutyric acid (GABA) A receptor, alpha 3): implicated via orthology, IEA based on GABRA3 (Hsa)
- LOC100135405 (uncharacterized LOC100135405): implicated via orthology, IEA based on COMT (Hsa)
- LOC116412125 (rap1 GTPase-activating protein 2-like): marker via orthology, IEA based on RAP1GAP (Hsa)
- syne1 (spectrin repeat containing, nuclear envelope 1): implicated via orthology, IEA based on SYNE1 (Hsa)
- cdc42 (cell division cycle 42): marker via orthology, IEA based on CDC42 (Hsa)
- akt1 (AKT serine/threonine kinase 1): implicated via orthology, IEA based on AKT1 (Hsa)
- ngf (nerve growth factor): implicated via orthology, IEA based on NGF (Hsa)
- gad2 (glutamate decarboxylase 2): marker via orthology, IEA based on Gad2 (Rno)
- alg9 (ALG9, alpha-1,2-mannosyltransferase): implicated via orthology, IEA based on ALG9 (Sce)
- mhc2-daa (major histocompatibility complex, class II, DA alpha): marker via orthology, IEA based on HLA-DRA (Hsa)
- chrm2 (cholinergic receptor, muscarinic 2): implicated via orthology, IEA based on CHRM2 (Hsa)
- sstr5 (somatostatin receptor 5): implicated via orthology, IEA based on SSTR5 (Hsa)
- slc18a1.3 (solute carrier family 18 member A1 gene 3): implicated via orthology, IEA based on SLC18A1 (Hsa)
- ptgs2 (prostaglandin-endoperoxide synthase 2): marker via orthology, IEA based on PTGS2 (Hsa)
- brd1 (bromodomain containing 1): implicated via orthology, IEA based on BRD1 (Hsa)
- slc18a1 (solute carrier family 18 member A1): implicated via orthology, IEA based on SLC18A1 (Hsa)
- comt.2 (catechol-O-methyltransferase gene 2): implicated via orthology, IEA based on COMT (Hsa)
- htr2c (5-hydroxytryptamine (serotonin) receptor 2C, G protein-coupled): implicated via orthology, IEA based on HTR2C (Hsa)
- per3 (period circadian regulator 3): implicated via orthology, IEA based on PER3 (Hsa)
- grn (granulin): marker via orthology, IEA based on GRN (Hsa)
- vwf (von Willebrand factor): marker via orthology, IEA based on VWF (Hsa)
- ttk (TTK protein kinase): implicated via orthology, IEA based on MPS1 (Sce)
- gch1 (GTP cyclohydrolase 1): implicated via orthology, IEA based on GCH1 (Hsa)
- etv4 (ETS variant transcription factor 4): implicated via orthology, IEA based on Ets96B (Dme)
- ppp1r1b (protein phosphatase 1 regulatory inhibitor subunit 1B): implicated via orthology, IEA based on PPP1R1B (Hsa)
- polg (polymerase (DNA) gamma, catalytic subunit): implicated via orthology, IEA based on Polg (Mmu)
- l1cam (L1 cell adhesion molecule): marker via orthology, IEA based on L1CAM (Hsa)
- grin2b (glutamate receptor, ionotropic, N-methyl D-aspartate 2B): implicated via orthology, IEA based on GRIN2B (Hsa)
- srsf3 (serine/arginine-rich splicing factor 3): marker via orthology, IEA based on SRSF3 (Hsa)
- atp1a3 (ATPase, Na+/K+ transporting, alpha 3 polypeptide): implicated via orthology, IEA based on ATP1A3 (Hsa), Atp1a3 (Mmu)
- ptgs1 (prostaglandin-endoperoxide synthase 1): marker via orthology, IEA based on PTGS1 (Hsa)
- adipoq (adiponectin, C1Q and collagen domain containing): marker via orthology, IEA based on ADIPOQ (Hsa)
- tnfrsf11b (tumor necrosis factor receptor superfamily member 11b): marker via orthology, IEA based on TNFRSF11B (Hsa)
- slc6a4 (solute carrier family 6 (neurotransmitter transporter), member 4): implicated via orthology, IEA based on SLC6A4 (Hsa)

Disease: bipolar disorder
A mood disorder that involves alternating periods of mania and depression.
Identifier: DOID:3312
Synonyms: bipolar affective disorder; bipolar affective psychoses; bipolar affective psychosis; bipolar and related disorders; bipolar depression; bipolar disorder manic phase
Parent terms: is a mood disorder
